Organism: Mus musculus
Source: Gene Ontology annotations
Aspect: biological process
Evidence codes: IBA biological aspect of ancestor; IDA direct assay; IEA electronic annotation; IMP mutant phenotype; ISO sequence orthology; ISS sequence or structural similarity

Genes annotated directly (14):
- Smc4 (structural maintenance of chromosomes 4): involved in, IMP (part of mitotic sister chromatid segregation; part of cerebral cortex development; occurs in neuroblast (sensu Vertebrata); occurs in cerebral cortex) PMID:25474630; ISS; IBA; IEA; 1 more
- Akap8 (A kinase anchor protein 8): acts upstream of or within, IDA PMID:12082153; ISO | involved in, IBA
- Ncaph (non-SMC condensin I complex, subunit H): involved in, IEA; ISS; IBA; ISO
- Akap8l (A kinase anchor protein 8-like): involved in, IBA; ISO
- Ncapd2 (non-SMC condensin I complex, subunit D2): involved in, IEA; ISS; IBA; ISO
- Smc2 (structural maintenance of chromosomes 2): involved in, IMP (part of mitotic sister chromatid segregation; part of cerebral cortex development; occurs in neuroblast (sensu Vertebrata); occurs in cerebral cortex) PMID:25474630; IBA; IEA; ISO
- Ncaph2 (non-SMC condensin II complex, subunit H2): involved in, IMP (part of mitotic sister chromatid segregation; part of cerebral cortex development; occurs in neuroblast (sensu Vertebrata); occurs in cerebral cortex) PMID:25474630; IMP PMID:27737959
- Ncapg (non-SMC condensin I complex, subunit G): involved in, IEA; IBA; ISO
- Ncapd3 (non-SMC condensin II complex, subunit D3): involved in, IMP (part of mitotic sister chromatid segregation; part of cerebral cortex development; occurs in neuroblast (sensu Vertebrata); occurs in cerebral cortex) PMID:25474630; IEA; ISS; IBA; 1 more
- Chmp1a (charged multivesicular body protein 1A): acts upstream of or within, ISS; ISO
- Ncapg2 (non-SMC condensin II complex, subunit G2): involved in, IMP (part of mitotic sister chromatid segregation; part of cerebral cortex development; occurs in neuroblast (sensu Vertebrata); occurs in cerebral cortex) PMID:25474630
- Phf13 (PHD finger protein 13): involved in, ISS; IBA; IEA; ISO
- Nusap1 (nucleolar and spindle associated protein 1): acts upstream of or within, ISO PMID:12963707 | involved in, IBA
- Atf6b (activating transcription factor 6 beta): acts upstream of or within, ISS

GO term: mitotic chromosome condensation
The cell cycle process in which chromatin structure is compacted prior to and during mitosis in eukaryotic cells.
Identifier: GO:0007076
Parent terms: is a chromosome condensation; is a mitotic cell cycle process; part of mitotic sister chromatid segregation
